Organism: Homo sapiens
Source: Gene Ontology annotations
Aspect: biological process
Evidence codes: IDA direct assay

Genes annotated directly (1):
- WNT4 (Wnt family member 4): involved in, IDA PMID:16959810

GO term: negative regulation of androgen biosynthetic process
Any process that stops, prevents, or reduces the frequency, rate or extent of androgen biosynthetic process.
Identifier: GO:2000180
Synonyms: negative regulation of androgen anabolism; negative regulation of androgen biosynthesis; negative regulation of androgen formation; negative regulation of androgen synthesis
Parent terms: is a negative regulation of steroid biosynthetic process; is a negative regulation of hormone biosynthetic process
Regulates: negatively regulates androgen biosynthetic process
